microRNA set: retinal cell programmed cell death
Species: Homo sapiens
Database: miEAA, miRPathDB GO Biological process mature

microRNAs (5):
hsa-miR-181a-5p hsa-miR-365a-3p hsa-miR-21-5p hsa-miR-34a-5p hsa-miR-148a-3p
